Organism: Homo sapiens
Source: miEAA, NPInter precursor

microRNAs (2):
- hsa-mir-191
- hsa-mir-492

microRNA set: BRAF
